Organism: Homo sapiens
Source: DisGeNET, all sources
Class: Disease or Syndrome

Score below 0.1, mostly text-mined (6):
IFNG APOE CXCL10 SDHD TLR4 IL37

Disease: Mycobacterium leprae infection
UMLS: C1411934
